GO term: phosphatidylinositol 3-kinase activator activity
Species: Sus scrofa
Database: Gene Ontology annotations
Description: Binds to and increases the activity of a phosphatidylinositol 3-kinase (PI3K).
Identifier: GO:0141038
Parent terms: is a phosphatidylinositol 3-kinase regulator activity
Aspect: molecular function
Evidence codes: IEA electronic annotation

Genes annotated directly (2):
- IRS2 (insulin receptor substrate 2): enables, IEA
- SH3GLB1 (SH3 domain containing GRB2 like, endophilin B1): enables, IEA
